Organism: Homo sapiens
Source: Harmonizome dataset HMDB Metabolites of Enzymes
Set type: metabolite
Association: protein-metabolite associations by manual literature curation
Measurement: association by literature curation

Genes (34):
- APOA1 (apolipoprotein A1)
- APOA4 (apolipoprotein A4)
- APOA5 (apolipoprotein A5)
- APOB (apolipoprotein B)
- APOC3 (apolipoprotein C3)
- APOE (apolipoprotein E)
- CD36 (CD36 molecule (CD36 blood group))
- CEL (carboxyl ester lipase)
- CES1 (carboxylesterase 1)
- CETP (cholesteryl ester transfer protein)
- CPT1A (carnitine palmitoyltransferase 1A)
- CPT1B (carnitine palmitoyltransferase 1B)
- CPT2 (carnitine palmitoyltransferase 2)
- DGAT1 (diacylglycerol O-acyltransferase 1)
- DGAT2 (diacylglycerol O-acyltransferase 2)
- LIPA (lipase A, lysosomal acid type)
- LIPC (lipase C, hepatic type)
- LIPE (lipase E, hormone sensitive type)
- LIPF (lipase F, gastric type)
- LIPG (lipase G, endothelial type)
- LPL (lipoprotein lipase)
- MGLL (monoglyceride lipase)
- MOGAT1 (monoacylglycerol O-acyltransferase 1)
- MOGAT2 (monoacylglycerol O-acyltransferase 2)
- MOGAT3 (monoacylglycerol O-acyltransferase 3)
- MTTP (microsomal triglyceride transfer protein)
- P4HB (prolyl 4-hydroxylase subunit beta)
- PLB1 (phospholipase B1)
- PNLIP (pancreatic lipase)
- PNLIPRP1 (pancreatic lipase related protein 1)
- PNLIPRP2 (pancreatic lipase related protein 2 (gene/pseudogene))
- PNPLA3 (patatin like domain 3, 1-acylglycerol-3-phosphate O-acyltransferase)
- PNPLA4 (patatin like domain 4, phospholipase and triacylglycerol lipase)
- SLC27A1 (solute carrier family 27 member 1)

Gene list: TG(20:0/20:5(5Z,8Z,11Z,14Z,17Z)/22:0)
Link: http://www.hmdb.ca/metabolites/HMDB46154
